neurite
Homo sapiens, Harmonizome dataset Phosphosite Textmining Biological Term Annotations

Set type: biological term
Association: protein-biological term associations by occurrence of biological term in abstracts of publications describing phosphosite on protein
Measurement: association by text-mining

Genes (144):
ADD2, AKT1, AMPH, APP, ARHGAP33, ARHGDIA, ARHGEF7, ATF2, ATM, BAD, BASP1, BRSK1, BRSK2, BTK, CAMK2A, CAMK2B, CDC42BPA, CDH13, CDK16, CDK5, CDK5R1, CDKN1B, CFL1, CHUK, CREB1,
CRK, DAB1, DCC, DCX, DNER, DNM1L, DPYSL2, DPYSL3, DVL2, DYNLT1, EGFR, EIF2S1, ENAH, EPHA3, EPHA4, EPHB2, EZR, FGFR1, FLNA, FLRT1, FRS2, FYN, GAP43, GEM, GSK3A,
GSK3B, HES1, HPSE, HTRA2, IGF2BP1, IKBKB, IL6ST, IQGAP1, ITGA3, ITGA4, JUN, KIDINS220, L1CAM, LIFR, LMTK1, LRRK2, MAP1B, MAP1LC3A, MAP2, MAP2K1, MAPK1, MAPK10, MAPK14, MAPK3, MAPK8,
MAPK8IP3, MAPK9, MAPT, MARK2, MSN, NCAM1, NDE1, NDEL1, NEUROD1, NF2, NFKBIA, NGFR, NTRK1, NTRK2, NYAP2, PA2G4, PAK1, PAK5, PARD6A, PFN2, PHACTR3, PKN1, POU4F1, PPP1CA, PPP1R12A,
PPP1R1B, PRKAA1, PTK2, PTPRA, PTPRT, PXN, RAPGEF1, RASGRF1, RB1, RDX, RET, RHOA, RPS6KA1, RRAS, RRN3, RTN4, SF3B1, SGK1, SH2B1, SIRT2, SLITRK1, SNAPIN, SNCA, SPRY2, SPTAN1,
SPTBN1, SRC, STAT3, STAT5B, STK11, STMN1, STMN2, STMN3, TAGLN, TARDBP, TIAM1, TIAM2, TRIO, TUBB, TUBB2B, TUBB3, TUBB4A, TUBB4B, VIM
